# MFSD14C

Organism: Homo sapiens
Source: miEAA, miRTarBase mature

microRNAs (26):
hsa-miR-1262 hsa-miR-1304-3p hsa-miR-24-3p hsa-miR-4284 hsa-miR-4294 hsa-miR-4635 hsa-miR-4701-3p hsa-miR-4772-3p hsa-miR-4793-3p hsa-miR-508-5p hsa-miR-542-3p hsa-miR-550b-2-5p hsa-miR-6512-3p hsa-miR-661 hsa-miR-6720-5p hsa-miR-6736-5p hsa-miR-6742-3p hsa-miR-6743-3p hsa-miR-6776-5p hsa-miR-6849-3p hsa-miR-6890-3p hsa-miR-766-3p hsa-miR-7703 hsa-miR-8057 hsa-miR-887-3p
hsa-miR-924
